Organism: Homo sapiens
Source: ChIP-Atlas target genes
Method: ChIP-seq peaks within 1 kb of the transcription start site, averaged over public experiments; at most 1,000 genes are listed

Genes ranked by mean peak score (1000):
NPAS4, XKR7, IQSEC3, MTRNR2L2, CELSR3, HTR5A, L1CAM, RAB37, GLRA1, MTRNR2L8, EPHA10, CPLX2, CHGB, MAPK8IP2, HES3, RANBP3, SNAP25, BARHL1, SST, SCRT1, LHFPL5, NTSR2, CCDC92B, CYB5R4, ANK1,
NPPB, OGDHL, KDM3A, MMP24, VWC2L, GRM1, ANKRD36C, SLC12A5, KCNK12, CHRNB2, STMN3, H4C12, PTPRN, CDIP1, SRRM3, SCAMP5, PGBD5, CHRM4, MARCHF4, TPH2, SCRT2, SLC39A3, DTD2, CHGA, VGF,
AATF, PTPRS, HEMK2, DNAJC6, HPCA, RBM28, EVI5, LEMD3, SCGN, ABCC6, CCNL1, SVOP, MIA2, TIGD1, EIF4E2, SLC7A6OS, PRMT7, KATNA1, POLR2J3, TMEM181, MRPL44, UNC80, HBQ1, RMND5A, HECTD1,
HDAC2, RNF130, GCFC2, STAT3, PMS2, AIMP2, COPS6, STK25, MFF, UBE2Q1, CISD1, ARL6IP1, PDE1C, STX16, ODC1, SLC25A21, HDAC4, MLH3, UBAP2L, RPL31, LTAP1, FANCL, PCNA, PKP4, NABP1,
GTF3C3, ANKRD36, RSPH3, RABGGTA, NEURL2, LDHA, CTSA, H4C11, EIF4A3, EAPP, ABCA3, TTPAL, SMIM26, RBM18, PTDSS1, MTERF3, MRRF, LRRC59, HEATR5A, UQCC1, SEZ6L2, ASPHD1, SNRPB2, NRL, SUPT3H,
CYCS, ZFYVE27, THOC3, CMTR2, BRMS1L, CPPED1, PHF3, TRIP4, HS3ST2, ENOSF1, SCFD1, NRSN1, KANSL3, TOMM5, SEZ6, ERLIN2, CCDC107, TINF2, TRMT61B, KPNA5, ZNF337, MTHFD1, DNAJA2, MTF2, RBM45,
OPRM1, WASHC4, NAGK, LRRC37A3, PDE4C, NGDN, EIF2B3, CWC25, TEFM, PLEKHM3, NDUFS7, C10orf88, NMS, MDP1, ATIC, NME1-NME2, NME1, NDUFAF5, ESF1, NSUN5, BPHL, WTAP, SOD2, IFT38, ZSCAN30,
PMVK, RPL37, NDUFA12, NOL7, KLF11, TACO1, NBPF1, WDR36, TMA16, PNPT1, MRPL3, SNRPD1, DYNLT2, PAQR4, OSGEPL1, ERMARD, PET117, KAT14, IPO4, WDR74, FRA10AC1, CITED2, ANKRD34C, IKZF3, FUS,
RANBP2, DNAH14, INTS12, GSTCD, DDX19B, CRH, AARS1, IRF9, USP40, ATRN, WDR35, SNRPB, NUF2, NUBP1, CDK5RAP1, SF3B6, FAM228B, COPS8, ALKBH2, SPG11, ZNF292, CNPPD1, PRLHR, H4C15, H4C14,
CC2D1A, BRME1, UCKL1, RPL37A, HNRNPH1, CDC16, C14orf119, ACIN1, SURF6, MTHFD1L, SMARCD2, SLBP, MNAT1, RETSAT, PHF20, RTF2, PRMT5, POLR3E, ZMPSTE24, NR1D1, PLD6, NDUFAF1, TSLIG3A, FAM177A1, SAR1B,
GLS, GJA10, CUL5, TRIAP1, GRIA2, SLC44A1, SCAF11, RPL27, ID2, GLO1, ATP5MC2, MRPL53, POLR2C, PCIF1, NAE1, H2BC17, H2AC17, WASHC2A, PDSS2, MTIF2, ZNF473, VRK3, TSFM, TCFL5, SGTA,
ZNFX1, DUS2, DDX28, CFAP20, ALG1, ACY1, ZGPAT, ZC3H6, UGGT1, SLC25A10, H4C3, GOT2, CTNNBL1, ARFRP1, TMEM186, TM9SF1, RAD50, PMM2, CEP295, RABL2B, IDH3B, CPQ, C5orf24, XKR4, MRPS23,
MRPS18C, MIPOL1, HELQ, AKAIN1, UCHL5, RO60, PBLD, NHLRC1, HNRNPH3, USP42, SDHAF3, ESCO1, COG6, CCDC59, TSN, RAB10, PIK3R3, DCP1A, DBI, C2orf76, BICDL1, PGBD2, KCTD13, ZBTB45, SF3B5,
RPS27A, PRDX1, NOC3L, MED11, FAAH, COQ7, CLHC1, WDR33, PRMT9, COMMD1, CERS6, CCT4, UTP11, RWDD1, PEX3, PCID2, OPA1, NPDC1, CUTA, CUL4A, ADAT2, ZNF23, TMEM70, PSMF1, NSG2,
MRPS35, EPM2A, DHRS4L2, CLK1, BUD13, TMEM268, TMBIM6, NUP107, MOB4, ITFG2, CTNNB1, MRPS5, GTF3C4, DDX31, TTC23L, TOB1, MAGOHB, LAPTM4A, EFTUD2, DDRGK1, DNAAF19, ATXN2L, VTA1, SF3A3, RPL5,
ORC4, NMBR, MRPS15, MBD5, C19orf53, TAMM41, SPAG4, TSSC4, STARD4, RGPD8, RGPD6, RGPD5, MRPL58, CKLF-CMTM1, CKLF, CFAP54, CCDC88A, CALM1, ZNF343, USP37, TXNDC11, RNMT, MIMS1, DUS1L, DPP10,
CNOT9, AP3S1, TSEN15, SLC6A5, RPL10A, COX5B, CCDC43, ACTL6B, GTF2H3, EIF2B1, DRG2, CIAO3, CEP68, TRMT44, STX18, SLC35F6, NHEJ1, MSL2, FAU, AHI1, ACTR5, ACOX3, ZC3H7A, UQCC2, UNC50,
UGGT2, TMEM248, SLC25A3, NFE2L2, HES6, DNPH1, COA5, CKS2, ZNG1B, HEATR1, ZCCHC9, TUBGCP3, SRP14, RPL12, LRSAM1, GGA2, EIF2S2, DIABLO, COQ8A, CCDC12, ZNF391, RPLP1, EXOSC3, ESPL1, AP3B2,
SNF8, SF3A1, NUCLEOLIN, MRPL21, IGHMBP2, GINS3, FITM2, DRG1, CCDC157, TUBB4B, TM9SF4, TANK, SRSF1, GOPC, UGP2, SMAD5, RNF145, PIGF, PCYOX1, NDEL1, EIF3M, CRIPT, ZSWIM7, TTC19, TMEM101,
LIN54, INTS6, CNTRL, C5, BAIAP2, TANGO6, SRSF6, SACM1L, RPS15, MRPL40, LAMTOR5, INO80B, HIRA, DAD1, CNPY2, AARS2, SOWAHC, SLC30A6, SEPTIN10, RDH14, PDIA3, NPM1, LIMS1, ZNF180, TBC1D31,
SMG1, RRP9, PEBP1, PARP3, MEMO1, KIF16B, KDM8, PPP1CB, POLR1B, NFU1, GNL2, MTRFR, ZNF461, USP14, TTI2, TMEM179B, RAB5IF, PPP1R3C, POLE4, HMGN4, H2BC8, H2AC8, G6PC3, FBXO33, FAM227B,
ERAL1, DTWD1, TMEM14A, SNAI1, SMC3, SKA3, RPGRIP1L, PSMD7, PKIG, NET1, MRPL57, FTO, FANCD2, COMMD8, BMS1, USP30, TRIM27, SYP, SLC35B1, POLR1F, PCNX4, MYH7B, LGMN, GTF2B, GSS,
FAM149B1, FAM120B, ECD, CRNKL1, CFAP61, CD320, CCT2, CBS, ARFGAP3, AQR, TAF3, WHR1, SNX5, SEH1L, RHOT2, RAP1B, MGME1, IFNAR1, FMNL3, EBAG9, DXO, CCAR2, ACSL3, TRMT11, TMX3,
SNRPE, SLX1B, SLX1A, PITRM1, PDRG1, LRRC61, HNRNPC, CSE1L, CCDC102B, BOLA2B, BOLA2-SMG1P6, BOLA2, ACTR3C, ABCF1, YAE1, XPO5, WFDC3, WDR48, SGO2, SCN11A, PPARGC1A, POLH, NAT10, MRS2, H3-3B,
SACK1D, EIF2AK3, DNTTIP1, DCAF11, CHEK1, ANAPC11, ALYREF, ZNF487, ZNF410, TIMM21, PALB2, NDC80, METTL4, HAL, FBXO15, DCTN5, ASL, XYLB, UTP3, TRMT6, TRMT5, SOD1, SLC38A6, RIOK2, RFC1,
NOB1, MCM8, GADD45B, FBH1, CYB561D1, CCDC83, CCDC126, ANKRD16, ZNF84, TUBA1B, SRSF7, SRRM1, SHQ1, RSL1D1, RNF187, NUB1, KGD4, METTL5, FAM161B, EMSY, EEF1AKMT1, COQ6, ZNG1E, C8orf82, ASB6,
ZNF451, THUMPD1, NXF1, METTL2A, HM13, DDX46, TMEM230, SNAPC5, SLC3A2, RSRP1, PSMC4, PRPF6, KIFBP, GDAP1, DIAPH1, ANKRD46, ANAPC10, ABCE1, USP53, THAP7, SSNA1, SRP54, SCAND1, PMS1, PGRMC2,
ORMDL1, KNL1, GLG1, GINS1, ENO1, EIF4G2, CFAP36, CDK5RAP3, ANGEL1, ANAPC2, ACTR3, ZNF512, XRRA1, TOB2, TMEM131, TMC7, THADA, SPCS2, RFX3, PARG, NUDT3, KCTD7, DDX18, SCAND3, XRCC5,
TENT4B, RAD52, PYGB, NPRL2, MRPS2, LRP2BP, GADD45A, CYB561D2, PIERCE1, ANKRD37, AKR1A1, THUMPD2, TCTN1, PIGL, NCOA3, MRPL45, HEATR6, GTF2H2C_2, GTF2H2C, GPR158, FRG1, ZNF184, TATDN3, RBM14-RBM4, RBM14,
PTPN1, POLR1H, NSL1, MRPS24, MKS1, LPIN3, HNRNPAB, GOSR1, EIF3D, CCDC138, ZNF2, WDR47, RMND1, RINT1, POLDIP3, PIP4P1, MED23, BZW2, ATP5F1E, ASNSD1, ASDURF, DCPH1, ANKMY2, AMZ2, ZNF529,
VPS29, TSNAX, RPS27, RPS20, RPL38, RAD9B, MRPL17, GOSR2, GMCL1, EPB41L4B, EFCAB13, DDX1, URGCP, UBE2D4, RPP21, PNPLA6, PGGT1B, PARL, MRPS31, HSPE1-MOB4, HSPE1, HSPD1, GEMIN7, FOXN2, EIF2D,
E2F6, DYNC2LI1, TPD52L2, SLC35D4, TMEM209, TECR, TCAIM, TBL3, RAMAC, MRPL12, MEIS1, HINFP, H2AC19, H2AC18, GSTA4, EID2B, ECHDC1, DNAJB1, DCAF10, CDK12, AIP, AHCY, XKR9, WASHC2C, VRK2,
TRIM26, TBC1D15, TBC1D13, SERINC3, RTL10, RPS7, MRM3, LACTB2, KLF10, HPCAL1, GNB1L, GLOD4, G2E3, ERCC4, EIF1AD, DHDDS, DCUN1D5, CCN2, BANF1, WDR5B, VAC14, TTC7A, TRNT1, TRIM25, TMEM69,
TMEM242, SRRM2, SEC31A, SAYSD1, RUSF1, RRN3, PPM1G, PNN, PAXBP1, PAFAH2, NOP9, MTLN, MCFD2, IDE, HINT3, GTPBP10, GPBP1L1, GGACT, FIGNL1, EIF3CL, EIF3C, DHRS1, DDX42, DDIT4, COMMD9,
CCDC47, CBX1, RIMOC1, BCL7C, AURKAIP1, ADPGK, WSB1, TUT1, TRAK2, STRADB, STK38L, SIRT4, RMDN2, PYURF, PSME3, PINX1, PIGY, PDCD6IP, PDCD2L, MAP2K2, LUC7L3, KIZ, HERC3, DPY30, CFL2,
CASC3, ATG10, TOP3B, TNFAIP8, SUMF2, SNRPF, SLC33A1, SETD6, SEC23A, RGL2, NDUFS3, KBTBD4, IMPA1, HSPA1B, GPRC5B, CRKL, CCDC150, ALKBH3, VDAC2, TTC17, TNFRSF10D, THTPA, TGFBRAP1, TCTA, SP2,
RPS3A, RHOA, MRPL27, MFAP3, H4C5, FAM114A2, EXOSC6, EME1, DMAP1, DCPS, CRB1, ZUP1, WDR89, U2SURP, TMEM184C, TMEM18, RIOK1, RALBP1, FBXO30, FAM162A, COPS4, MIX23, CAGE1, CFAP418, B4GALT3,
ANKRD39, MANBAL, LTV1, LATS1, FARSB, TIMCC, F2, CRLS1, AAR2, UGDH, TMEM106B, KIAA1958, FERMT1, DPY19L4, HSDL2-AS1, TBC1D32, SRSF5, RRP1B, POLR3F, MOGS, HSF2BP, GOLGA5, GFM1, EEA1, DZANK1,
CUL9, COPS7A, BTG1, ASNS, APOL2, AFG1L, UBOX5, TRIQK, TOP1, TOMM34, TMED3, SMIM14, RPL9, PTP4A1, PSMC5, NAGA, MPHOSPH10, MCEE, MAP1LC3B, LRIF1, LIAS, KIAA1586, INTS2, FTSJ3, FBXO31,
FASTKD5, EPRS1, ZNF26, TASOR, SULT6B1, STARD13, STAM2, SRSF11, SEC24A, PSIP1, PHOSPHO2, ORC2, NUP42, NEU4, MYNN, MCOLN1, MAN2C1, GNE, GEMIN2, DYNC2I1, CTR9, CEBPZOS, CDC23, CFAP210, AGL

Factor: GLMP (glycosylated lysosomal membrane protein)
